Organism: Homo sapiens
Source: GenCC gene-disease validity submissions

Genes (6):
- CACNA1C (calcium voltage-gated channel subunit alpha1 C): limited (autosomal dominant, Ambry Genetics)
- KCNJ2 (potassium inwardly rectifying channel subfamily J member 2): moderate (autosomal dominant, ClinGen) PMID:11410627 PMID:15761194; supportive (autosomal dominant, Orphanet) PMID:15761194
- CACNA2D1 (calcium voltage-gated channel auxiliary subunit alpha2delta 1): supportive (autosomal dominant, Orphanet) PMID:21383000
- SLC4A3 (solute carrier family 4 member 3): moderate (autosomal dominant, ClinGen) PMID:29167417; moderate (autosomal dominant, G2P) PMID:29167417; supportive (autosomal dominant, Orphanet) PMID:29167417
- KCNQ1 (potassium voltage-gated channel subfamily Q member 1): strong (autosomal dominant, ClinGen) PMID:8528244 PMID:8900283; supportive (autosomal dominant, Orphanet) PMID:15159330 PMID:26346102
- KCNH2 (potassium voltage-gated channel subfamily H member 2): definitive (autosomal dominant, ClinGen) PMID:7736582 PMID:7889573; supportive (autosomal dominant, Orphanet) PMID:15828882

Shown not to apply (4):
- CACNA1C : disputed evidence (autosomal dominant, ClinGen) PMID:17224476 PMID:20817017; disputed evidence (autosomal dominant, G2P) PMID:34557911
- CACNA2D1 : disputed evidence (autosomal dominant, ClinGen) PMID:21383000; disputed evidence (autosomal dominant, G2P) PMID:34557911
- CACNB2 (calcium voltage-gated channel auxiliary subunit beta 2): disputed evidence (autosomal dominant, G2P) PMID:34557911
- SLC22A5 (solute carrier family 22 member 5): disputed evidence (autosomal recessive, ClinGen)

Disease: short QT syndrome
Identifier: MONDO:0000453
